# endoderm

Organism: Xenopus tropicalis
Source: Alliance of Genome Resources curated wild-type expression

Primary germ layer that lies remote from the surface of the embryo and gives rise to internal tissues such as gut.

Genes expressed here (72):
- adamts9 (ADAM metallopeptidase with thrombospondin type 1 motif 9): (NF stage 27, RNA in situ) PMID:29935379
- admp (anti-dorsalizing morphogenic protein): (NF stage 10.5, RNA in situ) PMID:32894225
- bix1 (brachyury-inducible homeobox 1, gene 1): (NF stage 10.5 to 11, RNA in situ) PMID:12508233
- bmp7.2 (bone morphogenetic protein 7, gene 2): (NF stage 16, RNA in situ) PMID:30165493
- cdx2 (caudal type homeobox 2): (NF stage 29 and 30, RNA in situ) PMID:19097192
- cer1 (cerberus 1, DAN family BMP antagonist): (NF stage 11, RNA in situ) PMID:15737935; (NF stage 10.5, RNA in situ) PMID:12508233; 1 more
- col8a1 (collagen, type VIII, alpha 1): (NF stage 35 and 36, RNA in situ) PMID:22275214; (NF stage 39, RNA in situ) PMID:22275214
- cpne1 (copine I): (NF stage 24, RNA in situ) PMID:30165493
- dand5 (DAN domain family member 5, BMP antagonist): (NF stage 17, RNA in situ) PMID:30564136; (NF stage 28, RNA in situ) PMID:36335122; 4 more
- dazl (deleted in azoospermia-like): (NF stage 23, RNA in situ) PMID:14745962; (NF stage 40, RNA in situ) PMID:14745962; 2 more
- dkk1 (dickkopf WNT signaling pathway inhibitor 1): (NF stage 10.5, RNA in situ) PMID:32894225
- dnah9 (dynein, axonemal, heavy chain 9): (NF stage 16, RNA in situ) PMID:30377171
- dscam (Down syndrome cell adhesion molecule): (NF stage 19, RNA in situ) PMID:25088188
- ezh2 (enhancer of zeste 2 polycomb repressive complex 2 subunit): (NF stage 17, RNA in situ) PMID:22562205
- fgfr1 (fibroblast growth factor receptor 1): (NF stage 42, RNA in situ) PMID:25156440
- foxa1 (forkhead box A1): (NF stage 11, RNA in situ) PMID:12508233; (NF stage 26, RNA in situ) PMID:12508233; 5 more
- foxj1 (forkhead box J1): (NF stage 16, RNA in situ) PMID:30377171
- foxq1 (forkhead box Q1): (NF stage 28, RNA in situ) PMID:16461016; (NF stage 23, RNA in situ) PMID:16461016
- fzd7 (frizzled class receptor 7): (NF stage 10, RNA in situ) PMID:18094028
- galnt11 (polypeptide N-acetylgalactosaminyltransferase 11): (NF stage 18, RNA in situ) PMID:21282601
- gata4 (GATA binding protein 4): (NF stage 10.5, RNA in situ) PMID:32894225
- gata6 (GATA binding protein 6): (NF stage 32, RNA in situ) PMID:12508233; (NF stage 10 to 11, RNA in situ) PMID:12508233; 2 more
- gdf3 (growth differentiation factor 3): (NF stage 17, RNA in situ) PMID:30564136; (NF stage 16, RNA in situ) PMID:29290587; 2 more
- gsx2 (GS homeobox 2): (NF stage 21, RNA in situ) PMID:19097192; (NF stage 24 to 25, RNA in situ) PMID:19097192
- hand1 (heart and neural crest derivatives expressed 1): (NF stage 29 and 30, RNA in situ) PMID:15763210
- hhex (hematopoietically expressed homeobox): (NF stage 10, RNA in situ) PMID:12508233; (NF stage 22, RNA in situ) PMID:12508233; 1 more
- hnf1b (HNF1 homeobox B): (NF stage 10.5, RNA in situ) PMID:32894225
- igfbp1 (insulin like growth factor binding protein 1): (NF stage 20, RNA in situ) PMID:25896207
- ins (insulin): (NF stage 35 and 36, RNA in situ) PMID:19705447
- insm1 (insulinoma associated 1): (NF stage 33 and 34, RNA in situ) PMID:19705447; (NF stage 39, RNA in situ) PMID:19705447; 2 more
- isl1 (ISL LIM homeobox 1): (NF stage 37 and 38, RNA in situ) PMID:19123125
- katnal2 (katanin p60 subunit A-like 2): (NF stage 15, RNA in situ) PMID:30096282
- kazn (kazrin, periplakin interacting protein): (NF stage 18, RNA in situ) PMID:18498100; (NF stage 26, RNA in situ) PMID:18498100
- kcnh6 (potassium channel, voltage gated eag related subfamily H, member 6): (NF stage 16 to 19, RNA in situ) PMID:36335122
- kdm6a (lysine demethylase 6A): (NF stage 17, RNA in situ) PMID:22562205
- kdm6b (lysine (K)-specific demethylase 6B): (NF stage 8, RNA in situ) PMID:22562205; (NF stage 17, RNA in situ) PMID:22562205; 1 more
- lrrc8a (leucine rich repeat containing 8 VRAC subunit A): (NF stage 18, RNA in situ) PMID:21282601
- mix1 (Mix paired homeobox): (NF stage 10.5 to 11, RNA in situ) PMID:12508233; (NF stage 10 to 12.5, RNA in situ) PMID:12508233
- mixer (mix-like endodermal regulator): (NF stage 10.5 to 11, RNA in situ) PMID:12508233; (NF stage 10.5, RNA in situ) PMID:18651654
- nanos1 (nanos homolog 1): (NF stage 11 to 21, RNA in situ) PMID:14745962; (NF stage 26, RNA in situ) PMID:14745962
- nek2l (NIMA-related kinase 2 like): (NF stage 17, RNA in situ) PMID:26493400; (NF stage 18, RNA in situ) PMID:21282601
- nodal1 (nodal homolog 1): (NF stage 16, RNA in situ) PMID:30377171; (NF stage 16, RNA in situ) PMID:29290587; 2 more
- nodal3 (nodal homolog 3, gene 1): (NF stage 10.5, RNA in situ) PMID:32894225
- onecut1 (one cut homeobox 1): (NF stage 19 to 22, RNA in situ) PMID:19123138; (NF stage 19, RNA in situ) PMID:19123138; 1 more
- osr1 (odd-skipped related transcription factor 1): (NF stage 28, RNA in situ) PMID:22791896; (NF stage 10.5, RNA in situ) PMID:32894225; 2 more
- osr2 (odd-skipped related transcription factor 2): (NF stage 28, RNA in situ) PMID:22791896; (NF stage 33 and 34, RNA in situ) PMID:22791896; 2 more
- otx1 (orthodenticle homeobox 1): (NF stage 8 to 10.5, RNA in situ) PMID:31167141
- pacrg (parkin co-regulated): (NF stage 17, RNA in situ) PMID:23351225
- pax2 (paired box 2): (NF stage 33 and 34, RNA in situ) PMID:25756904; (NF stage 37 and 38, RNA in situ) PMID:19123129
- pdlim5 (PDZ and LIM domain 5): (NF stage 29 and 30, RNA in situ) PMID:15763210; (NF stage 27, RNA in situ) PMID:15763210
- pdx1 (pancreatic and duodenal homeobox 1): (NF stage 29 and 30, RNA in situ) PMID:19097192
- pxdn (peroxidasin): (NF stage 33 and 34, RNA in situ) PMID:15614763
- rap1a (RAP1A, member of RAS oncogene family): (NF stage 16, RNA in situ) PMID:29290587
- rap2a (RAP2A, member of RAS oncogene family): (NF stage 16, RNA in situ) PMID:29290587
- rap2b (RAP2B, member of RAS oncogene family): (NF stage 16, RNA in situ) PMID:29290587
- rapgef5 (Rap guanine nucleotide exchange factor 5): (NF stage 14, RNA in situ) PMID:29290587
- rfx2 (regulatory factor X2): (NF stage 16, RNA in situ) PMID:30377171
- rspo3 (R-spondin 3): (NF stage 28, RNA in situ) PMID:18842812
- sftpc (surfactant, pulmonary-associated protein C): (NF stage 42, RNA in situ) PMID:22791896; (NF stage 37 and 38 to 42, RNA in situ) PMID:22791896
- six1 (SIX homeobox 1): (NF stage 10.5, RNA in situ) PMID:32894225
- sox17a (SRY-box 17 alpha): (NF stage 32, RNA in situ) PMID:12508233; (NF stage 10.5, RNA in situ) PMID:18651654; 3 more
- sox17b (SRY (sex determining region Y)-box 17 beta, gene 1): (NF stage 10.5, RNA in situ) PMID:32894225; (NF stage 10.5, RNA in situ) PMID:23344711; 5 more
- sox8 (SRY-box 8): (NF stage 22, RNA in situ) PMID:20206618; (NF stage 29 and 30, RNA in situ) PMID:20206618
- srd5a1 (steroid-5-alpha-reductase, alpha polypeptide 1 (3-oxo-5 alpha-steroid delta 4-dehydrogenase alpha 1)): (NF stage 41, RNA in situ) PMID:27373510
- vegfa (vascular endothelial growth factor A): (NF stage 28, RNA in situ) PMID:18842812
- vegt (vegt protein): (NF stage 10.5, RNA in situ) PMID:12508233
- ventx3 (VENT homeobox 3 gene 1): (NF stage 10.5, RNA in situ) PMID:32894225
- wnt16 (Wnt family member 16): (NF stage 35 and 36, RNA in situ) PMID:17436276
- wnt9a (wingless-type MMTV integration site family member 9A): (NF stage 37 and 38, RNA in situ) PMID:17436276
- XB5836725 (uncharacterized XB5836725): (NF stage 33 and 34 to 35/36, RNA in situ) PMID:12591597
- yap1 (Yes associated protein 1): (NF stage 29 and 30, RNA in situ) PMID:20979024; (NF stage 35 and 36, RNA in situ) PMID:20979024
- zmcm3 (Putative ortholog of dNA replication licensing factor MCM3): (NF stage 39, RNA in situ) PMID:22275214

Identifier: XAO:0000090
Parent terms: is a primary germ layer
